microRNA: cfa-miR-99b
Species: Canis lupus familiaris
Database: miRDB v6.0
Method: targets predicted by MirTarget, scored from 50 to 100; a score above 80 is most likely real

Predicted targets, score 80 to 90 (5):
LOC489516, AP1AR, HS3ST2, ITFG2, SMARCA5

Predicted targets, score 90 to 100 (2):
- ZZEF1 (zinc finger ZZ-type and EF-hand domain containing 1)
- SEH1L (SEH1 like nucleoporin)

Transcript models since retired from RefSeq, score 80 or more (5):
- XM_014122446
- XM_014108522
- XM_005630068
- XM_014113241
- XM_005630067
